# positive regulation of cell cycle G1/S phase transition (GO:1902808)

Organism: Drosophila melanogaster
Source: FlyEnrichr library GO Biological Process 2018
Set type: genes annotated to a Gene Ontology biological process

Genes (12):
Cdc45, ci, CycA, CycD, CycE, N, Pa1, Psf1, Psf2, Sld5, Su(H), mTor
